Organism: Caenorhabditis elegans
Source: Alliance of Genome Resources disease annotations
Evidence codes: IEA electronic annotation

Associated genes (1):
- egl-2 (Potassium voltage-gated channel protein eag): implicated via orthology, IEA based on KCNH5 (Hsa)

Disease: developmental and epileptic encephalopathy 112
A developmental and epileptic encephalopathy that is characterized by a wide range of seizure types, including focal and generalized seizures and that has material basis in heterozygous mutation in the KCNH5 gene on chromosome 14q23.
Identifier: DOID:0051084
Synonyms: DEE112; KCNH5-related disorder
Parent terms: is a autosomal dominant disease; is a developmental and epileptic encephalopathy
